Organism: Mus musculus
Source: miEAA, miRTarBase mature

microRNAs (2):
mmu-miR-19b-3p mmu-miR-34b-5p

microRNA set: Ncald
